HSF1 (heat shock transcription factor 1)
Homo sapiens, TFLink, small-scale evidence

Targets (34):
- ABCB1 (ATP binding cassette subfamily B member 1): inferred by curator [TRRUST]; PMID 29087512, 10816597
- ATG7 (autophagy related 7): chromatin immunoprecipitation assay, inferred by curator [GTRD, ReMap, TRRUST]; PMID 29126285, 29087512, 23386620, 27924024
- BAG3 (BAG cochaperone 3): chromatin immunoprecipitation assay, inferred by curator [GTRD, HTRI, ReMap, TRRUST]; PMID 29126285, 19006120, 27924024, 20692357, 29087512, 22900683
- CDKN1A (cyclin dependent kinase inhibitor 1A): chromatin immunoprecipitation assay, inferred by curator [GTRD, TRRUST]; PMID 29087512, 20622894, 27924024
- CRYGA (crystallin gamma A): inferred by curator [TRRUST]; PMID 29087512, 19250318
- CRYGB (crystallin gamma B): inferred by curator [TRRUST]; PMID 29087512, 19250318
- FKBP4 (FKBP prolyl isomerase 4): chromatin immunoprecipitation assay, inferred by curator [GTRD, ReMap, TRRUST]; PMID 29087512, 29126285, 27924024, 20692357
- FUT4 (fucosyltransferase 4): chromatin immunoprecipitation assay, inferred by curator [ReMap, TRRUST]; PMID 29087512, 23959823, 29126285
- GUCA2B (guanylate cyclase activator 2B): chromatin immunoprecipitation assay, inferred by curator [ReMap, TRRUST]; PMID 29087512, 22129966, 29126285
- HLA-G (major histocompatibility complex, class I, G): chromatin immunoprecipitation assay, inferred by curator [GTRD, TRRUST]; PMID 29087512, 11005379, 27924024
- HOPX (HOP homeobox): chromatin immunoprecipitation assay, inferred by curator [GTRD, TRRUST]; PMID 22669480, 29087512, 27924024
- HSD17B6 (hydroxysteroid 17-beta dehydrogenase 6): chromatin immunoprecipitation assay, inferred by curator [GTRD, ReMap, TRRUST]; PMID 29087512, 29126285, 27924024, 16278218
- HSP90B2P (heat shock protein 90 beta family member 2, pseudogene): inferred by curator [TRRUST]; PMID 29087512, 17897941
- HSPA1A (heat shock protein family A (Hsp70) member 1A): chromatin immunoprecipitation assay, inferred by curator [GTRD, KEGG_via_DoRothEA, ORegAnno, PAZAR, ReMap, TRRUST]; PMID 23874968, 29126285, 27899662, 26578589, 17897941, 18971253 and 4 more
- HSPA1B (heat shock protein family A (Hsp70) member 1B): chromatin immunoprecipitation assay, inferred by curator [GTRD, KEGG_via_DoRothEA, ORegAnno, PAZAR, ReMap, TRRUST]; PMID 29126285, 27899662, 26578589, 18971253, 27924024, 20692357 and 1 more
- HSPA4 (heat shock protein family A (Hsp70) member 4): DNase I footprinting, chromatin immunoprecipitation assay, inferred by curator [GTRD, HTRI, ReMap, TRRUST]; PMID 15777846, 29126285, 22900683, 12813038, 23349863, 1508207 and 7 more
- IL1B (interleukin 1 beta): chromatin immunoprecipitation assay, inferred by curator [ReMap, TRRUST]; PMID 29126285, 29087512, 10328874
- JUN (Jun proto-oncogene, AP-1 transcription factor subunit): chromatin immunoprecipitation assay, inferred by curator [GTRD, ReMap, TRRUST]; PMID 24127737, 29087512, 29126285, 27924024
- LDHA (lactate dehydrogenase A): chromatin immunoprecipitation assay, inferred by curator [GTRD, ReMap, TRRUST]; PMID 27924024, 29087512, 29126285, 19668225
- MAP3K14 (mitogen-activated protein kinase kinase kinase 14): inferred by curator [TRRUST]; PMID 19381566, 29087512
- MICA (MHC class I polypeptide-related sequence A): inferred by curator [TRRUST]; PMID 29087512, 19139882
- MICB (MHC class I polypeptide-related sequence B): chromatin immunoprecipitation assay, inferred by curator [GTRD, TRRUST]; PMID 27924024, 29087512, 19139882
- NAT1 (N-acetyltransferase 1): chromatin immunoprecipitation assay, inferred by curator [GTRD, TRRUST]; PMID 27924024, 29087512, 20176657
- NFKB1 (nuclear factor kappa B subunit 1): chromatin immunoprecipitation assay, inferred by curator [GTRD, ReMap, TRRUST]; PMID 18689673, 29087512, 29126285, 27924024
- POLK (DNA polymerase kappa): chromatin immunoprecipitation assay, inferred by curator [GTRD, ReMap, TRRUST]; PMID 29126285, 29087512, 22227292, 27924024
- RELA (RELA proto-oncogene, NF-kB subunit): chromatin immunoprecipitation assay, inferred by curator [ReMap, TRRUST]; PMID 18689673, 29087512, 29126285
- SERPINE1 (serpin family E member 1): chromatin immunoprecipitation assay, inferred by curator [GTRD, ReMap, TRRUST]; PMID 29126285, 17259369, 27924024, 29087512, 19401454
- SESN3 (sestrin 3): chromatin immunoprecipitation assay, inferred by curator [GTRD, TRRUST]; PMID 27924024, 29087512, 23388456
- SLC38A3 (solute carrier family 38 member 3): chromatin immunoprecipitation assay, inferred by curator [ReMap, TRRUST]; PMID 29087512, 29126285, 20176657
- SLC38A6 (solute carrier family 38 member 6): chromatin immunoprecipitation assay, inferred by curator [GTRD, ReMap, TRRUST]; PMID 27924024, 29087512, 29126285, 20176657
- SLC6A2 (solute carrier family 6 member 2): inferred by curator [TRRUST]; PMID 29087512, 20176657
- STIP1 (stress induced phosphoprotein 1): chromatin immunoprecipitation assay, inferred by curator [GTRD, ReMap, TRRUST]; PMID 29126285, 22669480, 27924024, 20692357, 29087512
- TNF (tumor necrosis factor): inferred by curator [TRRUST]; PMID 18689673, 29087512
- UBB (ubiquitin B): chromatin immunoprecipitation assay, inferred by curator [GTRD, ReMap, TRRUST]; PMID 29087512, 29126285, 27924024, 20692357
